# dethiobiotin import across plasma membrane

Organism: Candidozyma auris
Source: Gene Ontology annotations
Aspect: biological process
Evidence codes: IEA electronic annotation

The directed movement of dethiobiotin from outside of a cell, across the plasma membrane and into the cytosol.

Genes annotated directly (2):
- B9J08_002974: acts upstream of or within, IEA
- B9J08_004448: acts upstream of or within, IEA

Identifier: GO:1905136
Synonyms: dethiobiotin import into cell
Parent terms: is a monocarboxylic acid transport; is a nitrogen compound transport; is a import across plasma membrane; is a carboxylic acid transmembrane transport
